Legionella pneumophila str. Lens: curated Gene Ontology annotations
Source: UniProt-GOA
Evidence codes: EXP inferred from experiment; IPI physical interaction; ISS sequence or structural similarity

symbiont-mediated perturbation of host translation (biological process, GO:0019057)
- lpl0262 (non-specific serine/threonine protein kinase): involved in, EXP PMID:30827827

cytoplasm (cellular component, GO:0005737)
- sdhE (FAD assembly factor SdhE): located in, ISS

plasma membrane (cellular component, GO:0005886)
- feoB (Fe(2+) transporter FeoB): located in, ISS

identical protein binding (molecular function, GO:0042802)
- lpl0262: enables, IPI with UniProtKB:Q5WZW9 PMID:26419332

protein binding (molecular function, GO:0005515)
- lpl0262: enables, IPI with UniProtKB:P11142 PMID:30827827

protein homodimerization activity (molecular function, GO:0042803)
- hemF (Oxygen-dependent coproporphyrinogen-III oxidase): enables, ISS
